Organism: Candida albicans SC5314
Source: Gene Ontology annotations
Aspect: molecular function
Evidence codes: IDA direct assay

Genes annotated directly (1):
- NUP (Nupp): enables, IDA PMID:9802205

GO term: nucleoside:proton symporter activity
Enables the transfer of a solute or solutes from one side of a membrane to the other according to the reaction: nucleoside(out) + H+(out) = nucleoside(in) + H+(in).
Identifier: GO:0015506
Synonyms: nucleoside:hydrogen ion symporter activity; nucleoside:hydrogen symporter activity
Parent terms: is a nucleoside transmembrane transporter activity; is a solute:proton symporter activity
